# interstitial nucleus of the zona limitans

Organism: Mus musculus (genes given as human orthologs)
Source: Harmonizome dataset Allen Brain Atlas Adult Mouse Brain Tissue Gene Expression Profiles
Set type: tissue
Association: gene-tissue associations by differential expression of gene across tissues
Measurement: gene expression by in situ hybridization

High expression (324):
LAMP2, PCDHA1, THEMIS, TBC1D14, PCDH9, FHDC1, ADCY10, HYCC2, OXNAD1, GJC1, LCN8, PPARD, OAS2, TFCP2L1, TRDMT1, CRYBB3, LIG4, FBXO48, VSIG8, IQCK, PEAK1, USP44, TMEM139, KHDC4, CCDC60,
FBXO9, ABHD12B, ADGRF5, GLIPR2, ADARB2, HSD17B1, SPTLC2, BMPER, HAS2, PCDHB3, AKR1C4, ANKLE1, FRYL, CEND1, PTPN7, MYO5A, MRPS9, CRYBG1, SECISBP2L, FRAS1, TIPRL, ZSCAN21, TP63, FIGN, RPL27,
SH3D19, SENP8, ALX4, ANKMY1, MYH13, LSM12, QRFPR, MEIOB, HTRA4, WFDC5, SHD, TM7SF2, FANCL, SOCS6, RHOU, ZNF143, SYT9, SQSTM1, GOLGA4, ANKRD22, EXTL3, TNNT1, IL1B, SLC35E2B, RAB37,
LANCL3, PARP2, CBX4, CDC25C, SAMD5, CNKSR1, DNAAF19, DPT, AFAP1, MYLK4, LRTM2, XYLT2, DNAJC13, MRPL57, ENAH, VANGL1, SLC22A15, SLC15A5, SCUBE2, TLN2, PALS2, CASP16P, LEF1, CHD9, ADAMTS15,
EML3, ENTREP1, PRSS27, GPR12, ERO1B, GALNT5, ICE2, TSGA13, TAB3, IFT57, PLEKHA8, AMOTL1, SACK1E, FABP1, PPP2R5D, GSS, GPR82, OR1N2, ADARB1, WDR64, IFI35, GDF11, ST6GALNAC1, CAMK1D, CDYL,
MADD, GDPD5, GBE1, RNASE9, TEX56P, IL9R, TAS2R13, OR1J1, GRK1, SLC25A41, MAT1A, ABCF1, ADAMTS19, PUF60, CAPRIN2, SWSAP1, IGF1R, TMEM236, EHBP1, ZNF558, RTTN, PRKD1, RAMP3, CDC6, GARRE1,
REG4, ZNF804A, OPLAH, RIPPLY2, CLEC12B, KCNJ2, FAM20C, NRL, HCRT, ITGB3, TERB1, YDJC, HEXIM1, COX7A1, PRSS41, PLEC, GEMIN6, ARL5C, GZMA, SLC25A37, LY6D, PTPN4, GPX1, PPM1H, IAH1,
RAB3C, ZFAT, MCU, IYD, CLDND2, FLNB, KCNC2, CORO2A, TIMM10B, OR6A2, GABBR2, FCAMR, GUCA2A, OR10V1, SMIM20, TPGS2, BTBD2, RHOB, MRGBP, PTPN3, HOMER2, MB21D2, YBEY, CGAS, TH,
F2R, RIIAD1, ATP2A2, LRRIQ3, IRAG1, VGLL1, MYO6, BACH2, UGT2A1, ZNF707, ASPRV1, PKD2, MYBPH, ITGAE, SMIM23, CHRNA4, HRH3, PYCR2, NALCN, PLCB4, B4GALT5, CFAP251, TTLL7, EVA1B, PPP2R5E,
PLEKHG1, RRAD, CADM4, PPP4R4, TEKTL1, MLEC, ABCA9, IRF6, OPN3, ZBTB38, TUBGCP5, MANBA, RCAN2, MIEF2, RCC2, KCNH6, ACTRT2, FAR2, NARF, KLHL11, WNT3A, EEF2KMT, WDR86, EFNA4, ATAD5,
TFF1, ANAPC7, PRSS37, COLGALT2, PCDHB11, PRKCD, BTBD6, SLC28A1, CCDC191, MEDAG, AKR1E2, GABRB2, MEFV, LHFPL6, EIF4G1, ATP11C, RAB4A, NLRC3, TAFA4, PLGRKT, PRKCH, SAP18, TFEB, SNAPC5, TMEM163,
NELL1, APC, FGF16, SLC40A1, RAB38, FREY1, ODAPH, SIRT1, TBC1D25, PGPEP1L, AGFG1, TMEM17, PRDX2, RASL11A, EML1, SASH1, KCNJ12, CCDC136, ARHGAP28, SHISAL1, SLC45A1, ZFAND6, ZBTB17, NSMF, TBC1D22A,
C1orf174, RETREG1, FH, CSRP1, GLYAT, CSE1L, TOPBP1, DDAH1, RNF220, LRRTM1, ARHGEF37, EPO, SACK1C, TXN, UROS, PEX2, CENPC, BOD1L1, CACNB2, TBX19, DEPDC5, ATRX, FUNDC2, FZD6

Low expression (264):
FSCN3, ATP10B, CASP8, RABL3, GBP6, TAAR2, MMD2, LAMA3, KDM8, RGSL1, CCDC171, NUFIP1, ZFP82, LYSMD3, GPR87, BTK, MESP1, RPA3, BIK, TBC1D8B, CTSK, RSPO2, RNF41, HSD3B1, HLTF,
KCNQ4, GTF2A2, MRGPRX3, DUSP18, TAGLN2, WSCD2, DUOXA2, LY6G5C, NFYA, SLAIN2, NEURL1, PSMD12, A1CF, CYP26A1, MMP28, TRAM2, SMAD3, USB1, SLC35D4, TMEM221, LAYN, GDF9, NSMCE1, DTNA, B3GNT2,
SMURF2, GTSF1L, NIPA2, DCBLD1, LEP, ETFB, LZTFL1, CIMAP1A, OR6B1, GATA4, MMP21, TSPYL5, UPK1B, XTBD1, PLK5, KRT32, ERCC6L, EPHX1, OR56A4, NAF1, POLR2D, LRRK2, SLC22A25, CTDSPL, COX4I2,
COMMD2, FIGNL1, CACYBP, XKR9, PIN1, GLIS3, SFRP1, ZNF780A, IGFBP6, PRRX1, SLC9A3, METTL24, ACAT2, PCDHGB1, GMPPB, RAG2, EIF3K, FUNDC1, ANKEF1, AMPD1, CCR8, CYP2C8, STX19, TMEM217, AFDN,
TRDN, ITGBL1, PGC, RNF7, STMND1, HPS4, MPP4, OMP, SLC47A1, TOM1L1, CATSPER1, WFIKKN1, CNOT4, C12orf60, CROCC, LGALS3, H3C15, ACVR2A, CFAP206, COL4A6, EBF1, TLR8, ACSM4, FAM228B, CHST15,
NME8, CFLAR, IFNK, CDKL4, MOB3A, VPS26B, DNAH9, ME2, MARCHF4, EML5, RFX3, GREB1L, IL24, TBL1X, LPAR5, SUSD4, ARHGAP33, AOX1, CD7, OR10W1, SLC9A9, BMPR1A, PRSS38, GPX7, KIF9,
MAP4K1, RGS14, C2CD4A, PFKFB4, PELI2, DLGAP2, ADORA2B, C8B, GRXCR2, SEPTIN12, ACKR4, IFT46, GORASP1, ZNF780B, TMEM109, COG4, C1QTNF9B, CFAP65, CLN8, ZNF446, ADAMTS12, MCEMP1, NUDCD2, RYR2, DENND3,
TMCO4, SLC6A14, SLC39A6, RILPL2, SMOC2, INHBC, CMTM7, AHSG, SLC9A5, LOC100129520, MPZL2, RIC1, TSR3, RBIS, COL5A1, PRELP, RAB34, PLSCR1, QRFP, TMEM255B, VSIG10, GASK1B, C1GALT1, SMOC1, TMEM181,
METTL18, SLC7A14, MMP11, SLC15A3, ATP6V0A4, SLC22A16, TG, ACTN1, CATSPERD, TSPAN31, TMEM219, SOX5, ATAD2, DPP3, TRPC5, CIC, WFIKKN2, FXYD1, ADCYAP1R1, OCSTAMP, BLZF1, CEP72, ADAM18, EXOC5, ENSA,
CPA1, KIF4A, RPS10, CCDC18, ZNF667, MKRN2OS, PEX26, SHISA2, KLF11, OR13D1, RHPN1, STAG1, TTC38, PTBP3, TBX10, PTPRU, GMIP, CFAP91, INTS8, CKAP2L, FIBCD1, CFI, KDM5C, RHBDL3, TMBIM4,
KCNG1, KLHDC8B, YPEL1, GARIN5A, EXPH5, P2RY10, MEOX1, SLC25A14, FASLG, PCSK5, BOLA1, LMNB2, FBN1, SNX11
